GO term: regulation of DNA replication
Species: Pseudomonas aeruginosa PAO1
Database: Gene Ontology annotations
Description: Any process that modulates the frequency, rate or extent of DNA replication.
Identifier: GO:0006275
Parent terms: is a regulation of DNA metabolic process
Regulates: regulates DNA replication
Child terms with annotated genes: negative regulation of DNA replication (2); positive regulation of DNA replication (2); regulation of DNA-templated DNA replication (4)
Aspect: biological process
Evidence codes: IEA electronic annotation

Genes annotated directly (1):
- dnaA (chromosome replication initiator DnaA): involved in, IEA

Further genes annotated to more specific terms (4):
holC, PA0947, PA0962, PA4425
